Organism: Homo sapiens
Source: ChEA3 tissue library, cervix
Content: genes co-expressed with the factor in samples of this tissue

Co-expressed genes (300):
ABHD17AP7, DADB-110M10.7, DAMA-236L13.19, DEFB126, LL22NC03-123E1.5, RP11-222O23.1, RP11-234P3.4, RP11-401F2.2, RP11-434J24.3, RP11-58O3.1, RP6-43L17.2, XXBAC-BPG32J3.19, OR4L1, RP11-321E2.10, RP11-554D14.1, NDUFS5P2, NDUFB4P4, RNF138P2, LL22NC03-30E12.10, RP11-393B14.2, RP11-554D14.5, STRADBP1, UTF1, CCNB1IP1P2, CER1,
OR8A3P, TRAV37, RP11-560A7.1, MAPKAPK5P1, AC112220.2, AC135999.2, CRYGEP, CTD-2020P22.1, CYP2C61P, EEF1A1P37, FAM166AP5, FGFR3P1, FTH1P14, GPN3P1, HAUS1P3, HNRNPDLP1, IGLC4, KRTAP10-9, KRTAP27-1, LARP7P1, LCE3B, LCE6A, LRRC30, MAGEA13P, MAGEB4,
MED28P5, MTND6P13, NIP7P1, OR10G7, OR10J8P, OR14A16, OR2AI1P, OR4A15, OR4A43P, OR4A9P, OR4C2P, OR4E2, OR51A3P, OR51G1, OR56A3, OR5BN2P, OR6C66P, OR6K2, OR6K3, OR6K5P, OR6R1P, OR6U2P, PRAMEF9, PRSS58, RAC1P8,
RP1-52J10.9, RP11-102D18.1, RP11-1082I11.2, RP11-109E12.4, RP11-111A24.1, RP11-134C1.1, RP11-163O19.1, RP11-169E6.3, RP11-219H23.2, RP11-279O22.1, RP11-347H15.1, RP11-357E16.1, RP11-366M4.8, RP11-432M8.21, RP11-448N11.1, RP11-476I15.6, RP11-552J9.6, RP11-56P9.4, RP11-598D12.1, RP11-632K21.7, RP11-701P16.3, RP11-713P14.1, RP11-715G15.2, RP4-552O12.1, RP5-1136G13.1,
SLC20A1P3, STARP1, TRIM60P16, USP17L12, USP17L19, WARS2P1, KRTAP1-3, AC004062.2, AC005255.6, BMP15, KRTAP9-9, OR2AJ1, OR2M1P, OR4A13P, OR4D10, OR52S1P, OR52Z1, OR5AS1, OR6Y1, REG1CP, RP11-1081L13.5, RP11-432M8.20, RP11-736K12.1, RP11-74D3.2, RPL7AP72,
AARS1P1, ABC12-47043100G14.2, ABC9-43961700F1.1, ABCB10P1, ABHD17AP8, AC002127.2, AC004386.3, AC004866.1, AC005042.1, AC005176.3, AC005357.1, AC005626.3, AC006070.12, AC006133.3, AC006133.7, AC006328.1, AC006335.10, AC006335.6, AC006366.3, AC006390.4, AC006445.1, AC006499.9, AC006987.5, AC006989.2, AC007115.3,
AC007274.2, AC007274.5, AC007322.1, AC007322.3, AC007322.5, AC007322.7, AC007742.3, AC007967.3, AC007967.4, AC008173.1, AC008622.1, AC008641.1, AC008746.10, AC008984.5, AC009121.1, AC009161.1, AC009237.13, LINC03052, AC009237.4, AC009237.5, AC009237.6, AC009491.1, AC009491.2, AC009494.3, AC009892.2,
AC009892.5, AC009892.9, AC009947.2, AC009965.1, AC010086.5, AC010141.1, AC010141.4, AC010141.6, AC010141.8, AC010153.3, AC010518.2, AC010518.3, AC010655.1, AC010731.6, AC011233.2, AC011380.1, AC011998.2, AC012005.2, AC012075.1, AC012363.1, AC013269.5, AC013442.1, AC016694.2, AC016734.1, AC016907.2,
AC016991.1, AC017019.1, AC018880.2, AC018892.8, AC018902.1, AC019185.3, AC022210.1, AC023128.2, AC023274.4, AC023274.6, AC024361.1, AC026449.1, AC037482.2, AC053503.2, AC055866.1, AC062016.1, AC063956.1, AC063956.2, AC068135.1, AC068287.1, AC069499.1, AC073130.2, AC078899.4, AC079767.3, AC083939.1,
AC084121.14, AC087499.8, AC087651.1, AC087651.2, AC091069.1, AC091304.1, AC092421.1, AC092601.1, AC092628.3, AC097463.2, AC098784.1, AC103563.2, AC103563.6, AC104389.1, AC104389.2, AC104581.1, AC105009.1, AC106883.1, AC114755.2, AC126407.1, AC127391.3, AC133104.2, AC136896.2, AC151960.1, ACTR3BP1,
ACTR3BP6, AE000659.41, AE000660.21, AF196972.10, AF228730.13, AF254982.2, AGGF1P5, AGGF1P6, AGKP1, AL049872.1, AL135842.1, AL138751.1, AL158839.1, AL162426.1, AL356135.1, AL645922.1, ALDH7A1P3, ALDH7A1P4, AMELY, AP000244.11, AP000350.8, AP000435.3, AP000457.2, AP000567.27, AP001506.1,
AP001888.1, APOBEC3AP1, ARAFP1, ARAFP3, ARL2BPP8, ARSDP1, ARSFP1, ATG4AP1, ATP5F1AP8, ATP5F1EP1, ATP5MGP5, ATP6V0E1P4, AZU1P1, BNIP3P18, BNIP3P2, BNIP3P23, BNIP3P31, BNIP3P34, BPY2, BPY2B, BPY2C, BPY2DP, BRK1P2, LINC02914, C1QL1P1

Transcription factor: FIGLA (folliculogenesis specific bHLH transcription factor)
